Organism: Rattus norvegicus
Source: Rat Genome Database disease ontology annotations
Evidence codes: ISO sequence orthology

Genes annotated directly (2):
- Cep290 (centrosomal protein 290): ISO from ClinVar PMID:25741868
- Il6st (interleukin 6 cytokine family signal transducer): ISO from OMIM; ISO from ClinVar PMID:25741868

Disease: Stuve-Wiedemann Syndrome 2
This disease is an autosomal recessive lethal skeletal dysplasia characterized by short stature, small chest, bowing of the long bones, and neonatal cardiopulmonary and autonomous dysfunction.
Identifier: DOID:9000702
Synonyms: STWS2; STÜVE-WIEDEMANN SYNDROME 2
Parent terms: is a Stuve-Wiedemann Syndrome
